Compound: Ro 48-8071
Species: Homo sapiens
Database: DSigDB
Evidence: PubChem bioassay activity

Targets (1):
- TDP1 (tyrosyl-DNA phosphodiesterase 1): Potency 5.0119 uM
